GO term: phosphoethanolamine phosphatase activity
Species: Mus musculus
Database: Gene Ontology annotations
Description: Catalysis of the reaction: phosphoethanolamine + H2O = ethanolamine + phosphate.
Identifier: GO:0052732
Parent terms: is a phosphatase activity
Aspect: molecular function
Evidence codes: IBA biological aspect of ancestor; IDA direct assay; IEA electronic annotation; ISO sequence orthology; ISS sequence or structural similarity

Genes annotated directly (2):
- Alpl (alkaline phosphatase, liver/bone/kidney): enables, IDA PMID:41145834; ISS; IEA; ISO
- Phospho1 (phosphatase, orphan 1): enables, ISS; IBA; IEA; ISO
